GO term: glucosamine-1-phosphate N-acetyltransferase activity
Species: Escherichia coli K-12
Database: Gene Ontology annotations
Description: Catalysis of the reaction: alpha-D-glucosamine 1-phosphate + acetyl-CoA = N-acetyl-alpha-D-glucosamine 1-phosphate + CoA + H+.
Identifier: GO:0019134
Parent terms: is a N-acetyltransferase activity
Aspect: molecular function
Evidence codes: EXP inferred from experiment; IBA biological aspect of ancestor; IDA direct assay; IEA electronic annotation

Genes annotated directly (2):
- glmU (fused N-acetylglucosamine-1-phosphate uridyltransferase and glucosamine-1-phosphate acetyltransferase): enables, EXP PMID:10428949; IDA PMID:8083170; EXP PMID:8555230; IEA; 1 more
- ydcK (putative acyltransferase YdcK): enables, IBA
